atrioventricular valve morphogenesis
Homo sapiens, miEAA, miRPathDB GO Biological process mature

microRNAs (38):
- hsa-miR-106a-5p
- hsa-miR-106b-5p
- hsa-miR-130a-3p
- hsa-miR-135a-5p
- hsa-miR-135b-5p
- hsa-miR-144-5p
- hsa-miR-145-5p
- hsa-miR-17-5p
- hsa-miR-181a-5p
- hsa-miR-199a-5p
- hsa-miR-19b-3p
- hsa-miR-200a-3p
- hsa-miR-200c-3p
- hsa-miR-204-5p
- hsa-miR-20a-5p
- hsa-miR-20b-5p
- hsa-miR-21-5p
- hsa-miR-211-5p
- hsa-miR-214-3p
- hsa-miR-26a-5p
- hsa-miR-29b-3p
- hsa-miR-301b-3p
- hsa-miR-3065-5p
- hsa-miR-30a-3p
- hsa-miR-32-5p
- hsa-miR-34a-3p
- hsa-miR-34a-5p
- hsa-miR-34c-5p
- hsa-miR-363-3p
- hsa-miR-4295
- hsa-miR-4470
- hsa-miR-449a
- hsa-miR-452-5p
- hsa-miR-4693-5p
- hsa-miR-519d-3p
- hsa-miR-9-5p
- hsa-miR-93-5p
- hsa-miR-95-5p
